SPRTN (Homo sapiens): relations recorded in curated interaction databases

SPRTN interacts with ABCB10 (BioGRID) [PMID 33567341]; ABCD3 (BioGRID) [PMID 33567341]; ABCE1 (BioGRID) [PMID 33567341]; ABCF2 (BioGRID) [PMID 33567341]; ACACA (BioGRID) [PMID 33567341]; ACADSB (BioGRID) [PMID 33567341]; ACOT9 (BioGRID) [PMID 33567341]; ACSL3 (BioGRID) [PMID 33567341]; ACTA2 (BioGRID) [PMID 33567341]; ACTG1 (BioGRID) [PMID 33567341]; ACTR2 (BioGRID) [PMID 33567341]; ADAR (BioGRID) [PMID 33567341]; AFG3L2 (BioGRID) [PMID 33567341]; AGK (BioGRID) [PMID 33567341]; AHSA1 (BioGRID) [PMID 33567341]; AIFM1 (BioGRID) [PMID 33567341]; AK6 (BioGRID) [PMID 33567341]; AKAP12 (BioGRID) [PMID 23254330]; AKAP8L (BioGRID) [PMID 33567341]; ALDH1B1 (BioGRID) [PMID 33567341]; ANXA2 (BioGRID) [PMID 23254330, 33567341]; APBB1 (BioGRID) [PMID 33567341]; APOD (BioGRID) [PMID 33567341, 33961781]; APRT (BioGRID) [PMID 33567341]; ARAF (BioGRID) [PMID 33567341].
SPRTN interacts with ARF3 (BioGRID) [PMID 33567341]; ARF4 (BioGRID) [PMID 33567341]; ARF5 (BioGRID) [PMID 33567341]; ARHGAP18 (BioGRID) [PMID 33961781]; ARL8A (BioGRID) [PMID 33567341]; ARL8B (BioGRID) [PMID 33567341]; ASNS (BioGRID) [PMID 33567341]; ATAD3A (BioGRID) [PMID 33567341]; ATAD3B (BioGRID) [PMID 33567341]; ATP1A1 (BioGRID) [PMID 23254330, 33567341]; ATP2A1 (BioGRID) [PMID 33567341]; ATP2A2 (BioGRID) [PMID 23254330, 33567341]; ATP2C1 (BioGRID) [PMID 33567341]; ATP5F1A (BioGRID) [PMID 23254330, 33567341]; ATP5F1B (BioGRID) [PMID 23254330, 33567341]; ATP5F1C (BioGRID) [PMID 33567341]; ATP5MF (BioGRID) [PMID 33567341]; ATP6V1A (BioGRID) [PMID 33567341]; ATXN3 (BioGRID) [PMID 23042605]; AURKB (BioGRID) [PMID 33567341]; BAG3 (BioGRID) [PMID 33567341]; BCKDHA (BioGRID) [PMID 33567341]; BCL7B (BioGRID) [PMID 33961781]; BCL7C (IntAct/BioGRID) [PMID 26496610]; BRAP (IntAct/BioGRID) [PMID 26496610].
SPRTN interacts with BSG (BioGRID) [PMID 33567341]; BTF3L4 (BioGRID) [PMID 33961781]; C1QBP (BioGRID) [PMID 33567341]; C6orf120 (BioGRID) [PMID 33567341]; CAD (BioGRID) [PMID 23254330, 33567341]; CALU (BioGRID) [PMID 33567341]; CAND1 (BioGRID) [PMID 22902628, 33567341]; CBX8 (BioGRID) [PMID 33567341]; CCDC102B (IntAct/BioGRID) [PMID 28514442]; CCDC43 (BioGRID) [PMID 33961781]; CCDC47 (BioGRID) [PMID 33567341]; CCT2 (BioGRID) [PMID 33567341]; CCT3 (BioGRID) [PMID 33567341]; CCT4 (BioGRID) [PMID 33567341]; CCT5 (BioGRID) [PMID 33567341]; CCT6A (BioGRID) [PMID 33567341]; CCT7 (BioGRID) [PMID 33567341]; CCT8 (BioGRID) [PMID 33567341]; CDC123 (BioGRID) [PMID 33567341]; CDC42EP1 (BioGRID) [PMID 33567341]; CDC42EP4 (BioGRID) [PMID 33961781]; CDC45 (BioGRID) [PMID 33567341]; CDIPT (BioGRID) [PMID 33567341]; CDK1 (BioGRID) [PMID 33567341]; CDKN2A (BioGRID) [PMID 33567341].
SPRTN interacts with CDSN (BioGRID) [PMID 33567341]; CEBPZ (BioGRID) [PMID 33567341]; CFL1 (BioGRID) [PMID 33567341]; CHCHD3 (BioGRID) [PMID 33567341]; CHMP1A (BioGRID) [PMID 33961781]; CHST4 (BioGRID) [PMID 33567341]; CIMAP1D (BioGRID) [PMID 33567341]; CISD1 (BioGRID) [PMID 33567341]; CKAP4 (BioGRID) [PMID 23254330, 33567341]; CLIC4 (BioGRID) [PMID 23042605]; CLU (BioGRID) [PMID 33567341]; CNOT8 (BioGRID) [PMID 33567341]; CNP (BioGRID) [PMID 33567341]; COMMD5 (BioGRID) [PMID 33567341]; COMT (BioGRID) [PMID 33567341]; COPA (BioGRID) [PMID 33567341]; COPB1 (BioGRID) [PMID 33567341]; COPG2 (BioGRID) [PMID 33567341]; COQ8A (BioGRID) [PMID 33567341]; CPS1 (BioGRID) [PMID 33567341]; CPSF3 (BioGRID) [PMID 33567341]; CPT1A (BioGRID) [PMID 33567341]; CTBP2 (BioGRID) [PMID 23254330]; CTPS1 (BioGRID) [PMID 33567341]; CTPS2 (BioGRID) [PMID 33567341].
SPRTN interacts with DARS1 (BioGRID) [PMID 23254330, 33567341]; DBT (BioGRID) [PMID 33567341]; DCUN1D2 (BioGRID) [PMID 33567341]; DDX17 (BioGRID) [PMID 23254330, 33567341]; DDX19A (BioGRID) [PMID 33567341]; DDX24 (BioGRID) [PMID 33567341]; DDX39A (BioGRID) [PMID 33567341]; DDX47 (BioGRID) [PMID 33567341]; DDX5 (BioGRID) [PMID 23254330]; DES (BioGRID) [PMID 33567341]; DGKE (BioGRID) [PMID 33567341]; DHRS7B (BioGRID) [PMID 33567341]; DHX37 (BioGRID) [PMID 33567341]; DHX9 (BioGRID) [PMID 33567341]; DIMT1 (BioGRID) [PMID 33567341]; DIS3 (BioGRID) [PMID 33567341]; DNAJA1 (BioGRID) [PMID 33567341]; DNAJA2 (BioGRID) [PMID 23042605, 33567341]; DNAJA3 (BioGRID) [PMID 33567341]; DNAJB11 (BioGRID) [PMID 33567341]; DNAJB2 (BioGRID) [PMID 33567341]; DNAJB6 (BioGRID) [PMID 33567341]; DNAJC11 (BioGRID) [PMID 33567341]; DNAJC7 (BioGRID) [PMID 23254330]; DNM2 (BioGRID) [PMID 33567341].
SPRTN interacts with DPM1 (BioGRID) [PMID 33567341]; DYNC1H1 (BioGRID) [PMID 23254330, 33567341]; DYNC1LI1 (BioGRID) [PMID 33567341]; EARS2 (BioGRID) [PMID 33567341]; ECHDC1 (BioGRID) [PMID 33567341]; EEF1A1 (BioGRID) [PMID 33567341]; EEF1G (BioGRID) [PMID 33567341]; EEF2 (BioGRID) [PMID 33567341]; EFTUD2 (BioGRID) [PMID 33567341]; EHD4 (BioGRID) [PMID 33567341]; EIF2S3 (BioGRID) [PMID 33567341]; EIF4A1 (BioGRID) [PMID 33567341]; EIF4A2 (BioGRID) [PMID 33567341]; EIF4E2 (IntAct/BioGRID) [PMID 28514442]; ELAC2 (BioGRID) [PMID 33567341]; EMC2 (IntAct/BioGRID) [PMID 26496610]; EMD (BioGRID) [PMID 33567341]; ENO1 (BioGRID) [PMID 33567341]; ENO3 (BioGRID) [PMID 33567341]; ENTREP1 (IntAct) [PMID 34927784]; ERAL1 (BioGRID) [PMID 33567341]; ERLIN1 (BioGRID) [PMID 33567341]; ESYT2 (BioGRID) [PMID 33567341]; ETFA (BioGRID) [PMID 33567341]; ETFB (BioGRID) [PMID 33567341].
SPRTN interacts with FAF2 (BioGRID) [PMID 33567341]; FAHD1 (BioGRID) [PMID 33567341]; FAHD2A (BioGRID) [PMID 33567341]; FAM120A (BioGRID) [PMID 23254330]; FAR1 (BioGRID) [PMID 33567341]; FARSA (BioGRID) [PMID 33567341]; FARSB (BioGRID) [PMID 33567341]; FASN (BioGRID) [PMID 33567341]; FBL (BioGRID) [PMID 33567341]; FIGNL1 (BioGRID) [PMID 33567341]; FKBP8 (BioGRID) [PMID 33567341]; FXR2 (BioGRID) [PMID 33567341]; FZR1 (BioGRID) [PMID 23042605]; GAA (BioGRID) [PMID 33567341]; GALK1 (BioGRID) [PMID 33567341]; GAPDH (BioGRID) [PMID 33567341]; GCDH (BioGRID) [PMID 33567341]; GFPT1 (BioGRID) [PMID 33567341]; GLB1 (BioGRID) [PMID 33567341]; GMCL2 (BioGRID) [PMID 33961781]; GMDS (BioGRID) [PMID 33567341]; GMPPA (BioGRID) [PMID 33567341]; GMPS (BioGRID) [PMID 33567341]; GNL3L (BioGRID) [PMID 33567341]; GOLT1B (BioGRID) [PMID 33567341].
SPRTN interacts with GPN3 (BioGRID) [PMID 33567341]; GPRASP2 (BioGRID) [PMID 33567341]; GRAMD2B (BioGRID) [PMID 33567341]; GSTT1 (IntAct/BioGRID) [PMID 28514442, 33961781]; GTF2F1 (IntAct/BioGRID) [PMID 28514442]; GTF3C5 (BioGRID) [PMID 33567341]; H1-1 (BioGRID) [PMID 33567341]; H1-10 (BioGRID) [PMID 23254330]; H1-2 (BioGRID) [PMID 33567341]; H2AC12 (BioGRID) [PMID 33567341]; H2BC10 (BioGRID) [PMID 23254330]; H2BC12 (BioGRID) [PMID 23254330]; H2BC12L (BioGRID) [PMID 23254330]; H2BC13 (BioGRID) [PMID 23254330]; H2BC14 (BioGRID) [PMID 23254330]; H2BC15 (BioGRID) [PMID 23254330]; H2BC18 (BioGRID) [PMID 23254330]; H2BC3 (BioGRID) [PMID 33567341]; H2BC4 (BioGRID) [PMID 23254330]; H2BC5 (BioGRID) [PMID 23254330]; H2BC6 (BioGRID) [PMID 23254330]; H2BC7 (BioGRID) [PMID 23254330]; H2BC8 (BioGRID) [PMID 23254330]; H2BC9 (BioGRID) [PMID 23254330]; H4C1 (BioGRID) [PMID 33567341].
SPRTN interacts with H4C11 (BioGRID) [PMID 33567341]; H4C12 (BioGRID) [PMID 33567341]; H4C13 (BioGRID) [PMID 33567341]; H4C14 (BioGRID) [PMID 33567341]; H4C15 (BioGRID) [PMID 33567341]; H4C16 (BioGRID) [PMID 33567341]; H4C2 (BioGRID) [PMID 33567341]; H4C3 (BioGRID) [PMID 33567341]; H4C4 (BioGRID) [PMID 33567341]; H4C5 (BioGRID) [PMID 33567341]; H4C6 (BioGRID) [PMID 33567341]; H4C8 (BioGRID) [PMID 33567341]; H4C9 (BioGRID) [PMID 33567341]; HACD3 (BioGRID) [PMID 33567341]; HADHA (BioGRID) [PMID 33567341]; HADHB (BioGRID) [PMID 33567341]; HAT1 (BioGRID) [PMID 33567341]; HAX1 (BioGRID) [PMID 33567341]; HBA1 (BioGRID) [PMID 33567341]; HBA2 (BioGRID) [PMID 33567341]; HBB (BioGRID) [PMID 33567341]; HDDC2 (BioGRID) [PMID 33567341]; HLTF (BioGRID) [PMID 22902628]; HNF4A (BIND) [PMID 14988562]; HNRNPA0 (BioGRID) [PMID 33567341].
SPRTN interacts with HNRNPA1L2 (BioGRID) [PMID 33567341]; HNRNPA2B1 (BioGRID) [PMID 33567341]; HNRNPA3 (BioGRID) [PMID 33567341]; HNRNPC (BioGRID) [PMID 33567341]; HNRNPDL (BioGRID) [PMID 23254330]; HNRNPF (BioGRID) [PMID 33567341]; HNRNPH1 (BioGRID) [PMID 33567341]; HNRNPH2 (BioGRID) [PMID 33567341]; HNRNPK (BioGRID) [PMID 33567341]; HNRNPM (BioGRID) [PMID 33567341]; HNRNPU (BioGRID) [PMID 33567341]; HSD17B11 (BioGRID) [PMID 33567341]; HSD17B12 (BioGRID) [PMID 33567341]; HSP90AA1 (BioGRID) [PMID 33567341]; HSP90AB1 (BioGRID) [PMID 33567341]; HSP90AB2P (BioGRID) [PMID 33567341]; HSP90AB3P (BioGRID) [PMID 33567341]; HSP90B1 (BioGRID) [PMID 33567341]; HSPA1A (BioGRID) [PMID 23042605, 33567341]; HSPA1B (BioGRID) [PMID 23042605, 33567341]; HSPA1L (BioGRID) [PMID 33567341]; HSPA2 (BioGRID) [PMID 33567341]; HSPA5 (BioGRID) [PMID 33567341]; HSPA7 (BioGRID) [PMID 23042605, 33567341]; HSPA8 (BioGRID) [PMID 23042605, 33567341].
SPRTN interacts with HSPA9 (BioGRID) [PMID 23254330, 33567341]; HSPB1 (BioGRID) [PMID 33567341]; HSPD1 (BioGRID) [PMID 33567341]; HSPH1 (BioGRID) [PMID 33567341]; HUWE1 (BioGRID) [PMID 23254330]; IARS1 (BioGRID) [PMID 33567341]; IARS2 (BioGRID) [PMID 33567341]; ICMT (BioGRID) [PMID 33567341]; IDH2 (BioGRID) [PMID 33567341]; IGF2BP3 (BioGRID) [PMID 33567341]; IGHV3-64D (BioGRID) [PMID 33567341]; IKBKG (BioGRID) [PMID 33567341]; ILF2 (BioGRID) [PMID 33567341]; IMMT (BioGRID) [PMID 33567341]; INA (BioGRID) [PMID 33567341]; IPO9 (BioGRID) [PMID 33567341]; IRAK1 (BioGRID) [PMID 33567341]; IRS4 (BioGRID) [PMID 33567341]; ISG15 (BioGRID) [PMID 33567341]; KCNE3 (BioGRID) [PMID 33961781]; KCTD13 (BioGRID) [PMID 22902628]; KIF18B (BioGRID) [PMID 33567341]; KPNA1 (BioGRID) [PMID 33567341]; KPNA2 (BioGRID) [PMID 33567341]; KPNA4 (IntAct/BioGRID) [PMID 35044719].
SPRTN interacts with KPNB1 (BioGRID) [PMID 33567341]; L2HGDH (BioGRID) [PMID 33567341]; LACTB (BioGRID) [PMID 23042605]; LAGE3 (BioGRID) [PMID 33567341]; LARP4 (BioGRID) [PMID 33567341]; LAS1L (BioGRID) [PMID 33567341]; LBR (BioGRID) [PMID 33567341]; LDHB (BioGRID) [PMID 33567341]; LMNB1 (BioGRID) [PMID 23254330]; LPCAT1 (BioGRID) [PMID 33567341]; LRPPRC (BioGRID) [PMID 23254330, 33567341]; LSM12 (BioGRID) [PMID 33567341]; MAD2L1 (BioGRID) [PMID 33567341]; MAGED2 (BioGRID) [PMID 23254330, 33567341]; MAIP1 (BioGRID) [PMID 33567341]; MAP2K2 (BioGRID) [PMID 33567341]; MAP3K11 (BioGRID) [PMID 33567341]; MARS1 (BioGRID) [PMID 33567341]; MAT2A (BioGRID) [PMID 33567341]; MATR3 (BioGRID) [PMID 33567341]; MCCC2 (BioGRID) [PMID 33567341]; MCM2 (BioGRID) [PMID 27871366]; MCM3 (BioGRID) [PMID 33567341]; MCM4 (BioGRID) [PMID 33567341]; MCM5 (BioGRID) [PMID 33567341].
SPRTN interacts with MCM6 (BioGRID) [PMID 27871366, 33567341]; MCM7 (BioGRID) [PMID 33567341]; MEF2C (BioGRID) [PMID 33567341]; METTL13 (BioGRID) [PMID 33567341]; MLF2 (BioGRID) [PMID 33567341]; MLH1 (BioGRID) [PMID 23042605]; MRE11 (BioGRID) [PMID 33558481]; MRPL4 (BioGRID) [PMID 33567341]; MSH6 (BioGRID) [PMID 33567341]; MTCH1 (BioGRID) [PMID 33567341]; MTHFD1 (BioGRID) [PMID 33567341]; MTHFD1L (BioGRID) [PMID 33567341]; MYC (IntAct) [PMID 35044719]; MYL12A (BioGRID) [PMID 33567341]; MYL6 (BioGRID) [PMID 33567341]; NAA25 (BioGRID) [PMID 33961781]; NAMPT (BioGRID) [PMID 33567341]; NAPG (IntAct/BioGRID) [PMID 28514442]; NDUFA10 (BioGRID) [PMID 33567341]; NDUFA13 (BioGRID) [PMID 33567341]; NDUFB4 (BioGRID) [PMID 33567341]; NDUFS2 (BioGRID) [PMID 33567341]; NDUFS3 (BioGRID) [PMID 33567341]; NDUFS7 (BioGRID) [PMID 33567341]; NEK6 (BioGRID) [PMID 33567341].
SPRTN interacts with NEUROG1 (BioGRID) [PMID 23254330]; NHLRC2 (BioGRID) [PMID 33567341]; NIPSNAP1 (BioGRID) [PMID 33567341]; NISCH (BioGRID) [PMID 33567341, 33961781]; NME2 (BioGRID) [PMID 33567341]; NOC2L (BioGRID) [PMID 33567341]; NOM1 (BioGRID) [PMID 33567341]; NOP56 (BioGRID) [PMID 33567341]; NOP58 (BioGRID) [PMID 33567341]; NPEPPS (BioGRID) [PMID 33567341]; NPLOC4 (BioGRID) [PMID 23042607]; NPM1 (BioGRID) [PMID 33567341]; NSFL1C (BioGRID) [PMID 23042607]; NSUN2 (BioGRID) [PMID 33567341]; NTPCR (BioGRID) [PMID 33567341]; NUDT1 (BioGRID) [PMID 33567341]; NUDT13 (BioGRID) [PMID 33567341]; NUP93 (BioGRID) [PMID 33567341]; OAT (BioGRID) [PMID 33567341]; OSGEP (BioGRID) [PMID 33567341]; PALB2 (BioGRID) [PMID 33567341]; PARP1 (BioGRID) [PMID 34551432]; PC (BioGRID) [PMID 33567341]; PCBP1 (BioGRID) [PMID 33567341]; PCBP2 (BioGRID) [PMID 33567341].
SPRTN interacts with PCCB (BioGRID) [PMID 33567341]; PCNA (BioGRID) [PMID 22681887, 22894931, 22902628, 22987070, 23042605, 23042607 and 2 more]; PDHA1 (BioGRID) [PMID 33567341]; PDHB (BioGRID) [PMID 33567341]; PELO (BioGRID) [PMID 33567341]; PFKL (BioGRID) [PMID 33567341]; PFKM (BioGRID) [PMID 33567341]; PFKP (BioGRID) [PMID 33567341]; PGAM5 (BioGRID) [PMID 33567341]; PGM2 (BioGRID) [PMID 33567341]; PGM3 (BioGRID) [PMID 23042605, 33567341]; PHB1 (BioGRID) [PMID 23254330, 33567341]; PHF6 (BioGRID) [PMID 33567341]; PHGDH (BioGRID) [PMID 33567341]; PIP (BioGRID) [PMID 33567341]; PKM (BioGRID) [PMID 33567341]; PLOD2 (BioGRID) [PMID 33567341]; PMS2 (BioGRID) [PMID 23042605]; PNLIPRP2 (BioGRID) [PMID 33961781]; POLD1 (BioGRID) [PMID 23254330, 27871366]; POLD2 (BioGRID) [PMID 23254330]; POLD3 (BioGRID) [PMID 22902628, 23254330, 33567341]; POLD4 (BioGRID) [PMID 23254330]; POLH (BioGRID) [PMID 22902628]; POLR2E (BioGRID) [PMID 33567341].
SPRTN interacts with PON2 (BioGRID) [PMID 33567341]; PPA1 (BioGRID) [PMID 33567341]; PPM1F (BioGRID) [PMID 33567341]; PPP2CA (BioGRID) [PMID 33567341]; PPP2R1A (BioGRID) [PMID 33567341]; PPP2R5A (BioGRID) [PMID 33567341]; PPP4C (BioGRID) [PMID 33567341]; PPT1 (BioGRID) [PMID 33567341]; PRDX1 (BioGRID) [PMID 33567341]; PRDX2 (BioGRID) [PMID 33567341]; PRKD2 (BioGRID) [PMID 33567341]; PRKD3 (BioGRID) [PMID 33567341]; PRKDC (BioGRID) [PMID 33567341]; PRPH (BioGRID) [PMID 33567341]; PRPS1L1 (BioGRID) [PMID 33567341]; PRPS2 (BioGRID) [PMID 33567341]; PRSS3 (BioGRID) [PMID 33567341]; PSMA4 (BioGRID) [PMID 33567341]; PSMA5 (BioGRID) [PMID 33567341]; PSMA7 (BioGRID) [PMID 33567341]; PSMB3 (BioGRID) [PMID 33567341]; PSMB6 (BioGRID) [PMID 33567341]; PSMC1 (BioGRID) [PMID 33567341]; PSMC2 (BioGRID) [PMID 23254330, 33567341]; PSMC3 (BioGRID) [PMID 33567341].
SPRTN interacts with PSMC4 (BioGRID) [PMID 33567341]; PSMC5 (BioGRID) [PMID 33567341]; PSMC6 (BioGRID) [PMID 33567341]; PSMD14 (BioGRID) [PMID 33567341]; PSMD2 (BioGRID) [PMID 33567341]; PSMD3 (BioGRID) [PMID 23254330, 33567341]; PSMD4 (BioGRID) [PMID 23254330]; PTPRK (BioGRID) [PMID 33567341]; PUS7 (BioGRID) [PMID 33961781]; PYCR3 (BioGRID) [PMID 33567341]; RAB13 (BioGRID) [PMID 33567341]; RAB14 (BioGRID) [PMID 33567341]; RAB18 (BioGRID) [PMID 33567341]; RAB1A (BioGRID) [PMID 33567341]; RAB2A (BioGRID) [PMID 33567341]; RAB5C (BioGRID) [PMID 33567341]; RAB9A (BioGRID) [PMID 33567341]; RACK1 (BioGRID) [PMID 33567341]; RAD18 (BioGRID) [PMID 22681887, 22902628]; RAD51 (BioGRID) [PMID 33567341]; RALGAPA2 (IntAct/BioGRID) [PMID 26496610]; RAN (BioGRID) [PMID 33567341]; RANBP3L (IntAct/BioGRID) [PMID 28514442, 33961781]; RAP2B (BioGRID) [PMID 33567341]; RAP2C (BioGRID) [PMID 33567341].
SPRTN interacts with RARA (BioGRID) [PMID 33567341]; RARS1 (BioGRID) [PMID 33567341]; RBFOX1 (BioGRID) [PMID 33567341]; RBFOX2 (BioGRID) [PMID 33567341]; RBM14 (BioGRID) [PMID 33567341]; RBM39 (BioGRID) [PMID 23254330, 33567341]; RCN2 (BioGRID) [PMID 23254330, 33567341]; RECQL4 (BioGRID) [PMID 29229926]; RFC1 (BioGRID) [PMID 23254330, 33567341]; RFC2 (BioGRID) [PMID 33567341]; RFC3 (BioGRID) [PMID 33567341]; RFC4 (BioGRID) [PMID 33567341]; RFC5 (BioGRID) [PMID 33567341]; RHOG (BioGRID) [PMID 33567341]; RHOT1 (BioGRID) [PMID 33567341]; RHOT2 (BioGRID) [PMID 33567341]; RMDN3 (BioGRID) [PMID 33567341]; RNF11 (BIND/HPRD) [PMID 15231748]; RNF123 (BioGRID) [PMID 33567341]; RO60 (BioGRID) [PMID 33567341]; ROCK1 (BioGRID) [PMID 33961781]; ROCK2 (BioGRID) [PMID 33961781]; RPA1 (BioGRID) [PMID 22894931]; RPL10 (BioGRID) [PMID 33567341]; RPL10A (BioGRID) [PMID 33567341].
SPRTN interacts with RPL10L (BioGRID) [PMID 33567341]; RPL11 (BioGRID) [PMID 33567341]; RPL12 (BioGRID) [PMID 33567341]; RPL13 (BioGRID) [PMID 33567341]; RPL17 (BioGRID) [PMID 33567341]; RPL18 (BioGRID) [PMID 33567341]; RPL21 (BioGRID) [PMID 33567341]; RPL22 (BioGRID) [PMID 33567341]; RPL23 (BioGRID) [PMID 33567341]; RPL24 (BioGRID) [PMID 33567341]; RPL27 (BioGRID) [PMID 33567341]; RPL27A (BioGRID) [PMID 33567341]; RPL28 (BioGRID) [PMID 33567341]; RPL37A (BioGRID) [PMID 33567341]; RPL38 (BioGRID) [PMID 33567341]; RPL4 (BioGRID) [PMID 33567341]; RPL7A (BioGRID) [PMID 33567341]; RPL8 (BioGRID) [PMID 33567341]; RPL9 (BioGRID) [PMID 33567341]; RPL9P7 (BioGRID) [PMID 33567341]; RPL9P8 (BioGRID) [PMID 33567341]; RPLP2 (BioGRID) [PMID 33567341]; RPN1 (BioGRID) [PMID 33567341]; RPS10 (BioGRID) [PMID 33567341]; RPS11 (BioGRID) [PMID 33567341].
SPRTN interacts with RPS12 (BioGRID) [PMID 33567341]; RPS13 (BioGRID) [PMID 33567341]; RPS14 (BioGRID) [PMID 33567341]; RPS15A (BioGRID) [PMID 33567341]; RPS16 (BioGRID) [PMID 33567341]; RPS17 (BioGRID) [PMID 33567341]; RPS18 (BioGRID) [PMID 33567341]; RPS2 (BioGRID) [PMID 33567341]; RPS20 (BioGRID) [PMID 33567341]; RPS23 (BioGRID) [PMID 33567341]; RPS24 (BioGRID) [PMID 33567341]; RPS25 (BioGRID) [PMID 33567341]; RPS26 (BioGRID) [PMID 33567341]; RPS26P11 (BioGRID) [PMID 33567341]; RPS27 (BioGRID) [PMID 33567341]; RPS27A (BioGRID) [PMID 33567341]; RPS27L (BioGRID) [PMID 33567341]; RPS3 (BioGRID) [PMID 33567341]; RPS3A (BioGRID) [PMID 33567341]; RPS4X (BioGRID) [PMID 33567341]; RPS4Y1 (BioGRID) [PMID 33567341]; RPS6 (BioGRID) [PMID 33567341]; RPS8 (BioGRID) [PMID 33567341]; RPS9 (BioGRID) [PMID 33567341]; RUVBL1 (BioGRID) [PMID 33567341].
SPRTN interacts with RUVBL2 (BioGRID) [PMID 33567341]; SAE1 (BioGRID) [PMID 33567341]; SAMHD1 (BioGRID) [PMID 33567341]; SAMM50 (BioGRID) [PMID 33567341]; SBDS (BioGRID) [PMID 33961781]; SCAMP3 (BioGRID) [PMID 33567341]; SCO1 (BioGRID) [PMID 33567341]; SDF2L1 (BioGRID) [PMID 33567341]; SEC61A1 (BioGRID) [PMID 33567341]; SENP3 (BioGRID) [PMID 33567341]; SERBP1 (BioGRID) [PMID 33567341]; SF3B6 (BioGRID) [PMID 33567341]; SFXN1 (BioGRID) [PMID 33567341]; SFXN2 (BioGRID) [PMID 33567341]; SFXN4 (BioGRID) [PMID 33567341]; SHMT2 (BioGRID) [PMID 33567341]; SKIC2 (BioGRID) [PMID 33567341]; SLC16A1 (BioGRID) [PMID 33567341]; SLC1A5 (BioGRID) [PMID 33567341]; SLC25A1 (BioGRID) [PMID 33567341]; SLC25A10 (BioGRID) [PMID 33567341]; SLC25A11 (BioGRID) [PMID 33567341]; SLC25A12 (BioGRID) [PMID 33567341]; SLC25A13 (BioGRID) [PMID 33567341]; SLC25A24 (BioGRID) [PMID 33567341].
SPRTN interacts with SLC25A3 (BioGRID) [PMID 33567341]; SLC25A33 (BioGRID) [PMID 33567341]; SLC25A5 (BioGRID) [PMID 33567341]; SLC25A6 (BioGRID) [PMID 33567341]; SLC27A4 (BioGRID) [PMID 33567341]; SLC3A2 (BioGRID) [PMID 33567341]; SLX4 (BioGRID) [PMID 22902628]; SNRNP27 (BioGRID) [PMID 23254330]; SPATA31G1 (BioGRID) [PMID 33567341]; SPOP (BioGRID) [PMID 33961781]; SPTLC1 (BioGRID) [PMID 33567341]; SRPRB (BioGRID) [PMID 33567341]; SRSF1 (BioGRID) [PMID 23254330]; SRSF5 (BioGRID) [PMID 23254330]; SSBP1 (BioGRID) [PMID 23042605]; SSR1 (BioGRID) [PMID 33567341]; SSR3 (BioGRID) [PMID 33567341]; SSR4 (BioGRID) [PMID 33567341]; STAU1 (BioGRID) [PMID 23254330]; STK3 (BioGRID) [PMID 33567341]; STOML2 (BioGRID) [PMID 33567341]; STRAP (BioGRID) [PMID 23254330]; STT3A (BioGRID) [PMID 33567341]; SUCLA2 (BioGRID) [PMID 33567341]; SUCLG2 (BioGRID) [PMID 33567341].
SPRTN interacts with SYNCRIP (BioGRID) [PMID 23254330]; TAF11 (BioGRID) [PMID 33567341]; TARS2 (BioGRID) [PMID 33567341]; TCP1 (BioGRID) [PMID 33567341]; TECR (BioGRID) [PMID 33567341]; TELO2 (BioGRID) [PMID 33567341]; TFRC (BioGRID) [PMID 33567341]; TIMM23 (BioGRID) [PMID 33567341]; TIMM29 (BioGRID) [PMID 33567341]; TIMM50 (BioGRID) [PMID 33567341]; TMEM165 (BioGRID) [PMID 33567341]; TMEM33 (BioGRID) [PMID 33567341]; TMEM74 (BioGRID) [PMID 33961781]; TMEM9 (BioGRID) [PMID 33567341]; TMPO (BioGRID) [PMID 23254330]; TMTC3 (BioGRID) [PMID 33567341]; TNFRSF10A (BioGRID) [PMID 33961781]; TOMM22 (BioGRID) [PMID 33567341]; TOMM40 (BioGRID) [PMID 33567341]; TOR1AIP2 (BioGRID) [PMID 33567341]; TRIM28 (BioGRID) [PMID 23254330, 33567341]; TRIP13 (BioGRID) [PMID 33567341]; TTC9C (BioGRID) [PMID 33961781]; TUBA1C (BioGRID) [PMID 33567341]; TUBA4A (BioGRID) [PMID 33567341].
SPRTN interacts with TUBB (BioGRID) [PMID 33567341]; TUBB2A (BioGRID) [PMID 33567341]; TUBB2B (BioGRID) [PMID 33567341]; TUBB3 (BioGRID) [PMID 33567341]; TUBB4A (BioGRID) [PMID 33567341]; TUBB4B (BioGRID) [PMID 23042605, 33567341]; TUBB6 (BioGRID) [PMID 23042605, 33567341]; TUBG1 (BioGRID) [PMID 33567341]; TUFM (BioGRID) [PMID 23254330, 33567341]; TXN (BioGRID) [PMID 33567341]; UBA52 (BioGRID) [PMID 33567341]; UBAC2 (BioGRID) [PMID 33567341]; UBB (BioGRID) [PMID 23254330, 33567341]; UBC (BioGRID) [PMID 22681887, 22894931, 23042605, 23042607, 33567341]; UBE2G2 (BioGRID) [PMID 33567341]; UBR5 (BioGRID) [PMID 23254330]; UBXN1 (BioGRID) [PMID 22902628]; UCK2 (BioGRID) [PMID 33567341]; UFD1 (BioGRID) [PMID 23042607]; UQCRC2 (BioGRID) [PMID 33567341]; UQCRFS1 (BioGRID) [PMID 33567341]; USP11 (BioGRID) [PMID 33567341]; VAT1 (BioGRID) [PMID 33567341]; VCP (BioGRID) [PMID 22902628, 23042605, 23042607, 31477623, 33558481, 33567341 and 1 more]; VCPIP1 (BioGRID) [PMID 22902628, 32649882].
SPRTN interacts with VDAC1 (BioGRID) [PMID 23254330]; VDAC2 (BioGRID) [PMID 33567341]; VDAC3 (BioGRID) [PMID 33567341]; VIM (BioGRID) [PMID 23254330, 33567341]; VPS4A (BioGRID) [PMID 33567341]; VRK1 (BioGRID) [PMID 33961781]; WARS1 (BioGRID) [PMID 33567341]; XKRX (IntAct/BioGRID) [PMID 28514442, 33961781]; XPO1 (BioGRID) [PMID 33567341]; XPOT (BioGRID) [PMID 33567341]; YBX1 (BioGRID) [PMID 23254330]; YIPF5 (BioGRID) [PMID 33567341]; YME1L1 (BioGRID) [PMID 33567341]; YWHAE (BioGRID) [PMID 33567341]; YY1 (BioGRID) [PMID 33567341]; ZC3HAV1 (BioGRID) [PMID 23254330]; ZNF281 (BioGRID) [PMID 33567341]; ZNF326 (BioGRID) [PMID 33567341]; ZNG1A (BioGRID) [PMID 33567341].